GO term: leptin-mediated signaling pathway
Species: Macaca mulatta
Database: Gene Ontology annotations
Description: The series of molecular signals initiated by leptin binding to its receptor on the surface of a cell, and ending with the regulation of a downstream cellular process, e.g. transcription. Leptin is a hormone manufactured primarily in the adipocytes of white adipose tissue, and the level of circulating leptin is directly proportional to the total amount of fat in the body.
Identifier: GO:0033210
Synonyms: leptin-mediated signalling pathway
Parent terms: is a cytokine-mediated signaling pathway; part of cellular response to leptin stimulus
Child terms with annotated genes: negative regulation of appetite by leptin-mediated signaling pathway (4)
Aspect: biological process
Evidence codes: IBA biological aspect of ancestor; IEA electronic annotation; ISS sequence or structural similarity

Genes annotated directly (5):
- LEP (leptin): involved in, IEA; ISS
- LEPR (leptin receptor): involved in, IEA; ISS
- SIRT1 (sirtuin 1): involved in, IEA
- STAT3 (signal transducer and activator of transcription 3): involved in, IBA; IEA
- UGCG (UDP-glucose ceramide glucosyltransferase): involved in, IEA

Further genes annotated to more specific terms (3):
MKKS, BBS2, BBS4
